Organism: Mus musculus
Source: CellMarker 2.0
Tissue: Nerve
Condition: normal

Marker genes (2):
- Cx3cr1 (C-X3-C motif chemokine receptor 1): review (PMID 34455405)
- P2ry12 (purinergic receptor P2Y, G-protein coupled 12): reported as P2Y12; review (PMID 34455405)

Cell type: Microglial cell, Nerve
Cell Ontology: CL:0000129
Papers: Microglial 'fat shaming' in development and disease. Current opinion in cell biology 2021 (PMID 34455405)
